PMC7393105-42003 2020 1124 MOESM6 ESM.xlsx-genes Up Newborn MET humanSCZ-Gene Symbol MET
Homo sapiens, Enrichr library Rummagene kinases

Study: PMC7393105
Set type: gene sets mined from supplementary tables of open-access papers
Resource: https://rummagene.com/

Genes (399):
ABCB7, ABCD4, ABHD6, ACAD11, ACOT6, ACP6, ACSL5, ACTN1, ADAMTS5, ADCY8, AGFG2, AGPAT4, AKAP10, ALOXE3, ANLN, ANTXR2, ANXA3, ANXA7, AP1S3, APLN, AQP4, ARAP2, ARHGAP45, ARL15, ARMC2,
ARSK, ASPA, ATG16L2, ATG4C, ATP13A4, ATP8A1, BCAS1, BCAT2, BCHE, BCL6, BEAN1, BIRC5, BRICD5, C1QTNF7, C2CD2, C2CD3, CAB39L, CACNA1G, CALHM2, CALR, CATSPER2, CCDC85A, CCHCR1, CCNG1, CD52,
CD74, CD93, CDC42EP2, CDH20, CDKL5, CDKN2C, CEP112, CFAP91, CHML, CHMP3, CHN1, CHORDC1, CHRM2, CIAO1, CIT, CLDN15, CLEC14A, CLEC3B, CLK2, CLVS2, CMC2, CNTN3, CNTN6, COBLL1, COLGALT2,
COQ2, COQ8B, CPB1, CXCL12, CYP46A1, CYTH3, CYYR1, DBNDD2, DBP, DCBLD2, DDR2, DHCR24, DHRS3, DLL4, DMTF1, DNAJA3, DOP1B, DSE, DTNA, DTX3L, ELAVL2, EMILIN1, ENOPH1, EPHA10, ERAP1,
ERI2, ERLIN1, EXOC4, FA2H, FADS2, FAM111A, FAM13C, FAM163A, FAM219B, FANCB, FDPS, FGD4, FGF11, FICD, FKBP14, FLI1, FN3K, FPR1, FRAS1, FSTL3, FUBP1, GALNT18, GALNT7, GCDH, GFAP,
GGA2, GIT2, GLRA3, GPATCH2, GPC5, GPR137B, GPR146, GPR17, GPR176, GPR37, GPRC5A, GPT2, GRAMD2A, GRIN2A, GRM1, GYS1, HAVCR2, HCRTR1, HCRTR2, HDDC2, HERC3, HMCES, HMGCR, HMGCS1, HNRNPH3,
HNRNPM, HPCAL4, HPGDS, HS3ST3B1, HSP90B1, HSP90B2P, HSPA12B, HSPA5, HSPB8, HSPH1, HTR1B, HYOU1, IFT80, IGSF9B, IL6ST, INKA2, INPPL1, INSYN2B, INTS10, ITCH, ITGA4, ITGB8, IZUMO4, KCNA3, KCNG3,
KCNJ6, KCNN1, KCNN3, KCNV1, KCTD16, KCTD8, KDELR3, KDM1B, KHDRBS3, KIF11, KLHDC8B, KLHL2, KLHL5, KMT5A, KREMEN2, L3MBTL3, LANCL3, LIMA1, LIMCH1, LIME1, LIX1, LMAN2L, LNX2, LPP, LRRC57,
LRRC8C, LSS, LY86, MAF, MAFG, MANEA, MAP3K5, MAP3K6, MAP6D1, MAPK14, MARVELD2, MATN2, MCFD2, MET, METTL3, MKKS, MLC1, MMACHC, MOSPD2, MRM3, MTMR11, MTRR, MTUS2, MVD, N4BP2,
N4BP3, NABP1, NARF, NCAPG2, NCKAP1L, NEK6, NKAIN2, NMRK1, NOS1AP, NPY1R, NR3C1, NTSR2, NUDCD1, NUDT13, NUPR2, NUS1, NWD1, OPRK1, OPRM1, OSCAR, OXTR, P2RY12, P2RY13, PACSIN2, PANK1,
PDGFB, PDP2, PHC3, PHF8, PIGA, PIK3CD, PIK3R6, PLCB3, PLEKHG1, PLS3, PMVK, POLK, POLL, POPDC1, PPIL6, PPM1F, PPM1K, PPP1R18, PPP1R3B, PRR14, PRRG3, PRSS51, PTH2R, PTK2B, PTPRJ,
PTPRR, PXDC1, PYCARD, QPCT, RAB21, RAB3C, RASGRF2, RASGRP3, RASL11B, RBM20, RCOR1, REEP6, REXO2, RFX3, RGS17, RGS7BP, RIN1, RNASEL, RNF103-CHMP3, RPA3, RPE, RPEL1, RPGRIP1L, RPS6KL1, RRBP1,
RTTN, RUMY1, RUMY2, RUMY3, RUMY4, RXFP1, SATB1, SC5D, SCN9A, SEMA3G, SENP7, SERAC1, SESN2, SFXN4, SH3D19, SKAP2, SLC14A1, SLC16A7, SLC1A2, SLC1A4, SLC24A2, SLC25A37, SLC2A6, SLC35A5, SLC35F2,
SLC37A2, SLC38A5, SLC39A10, SLC39A12, SLC45A3, SLC4A2, SLC6A16, SLC71A1, SLC7A3, SLC9A9, SLCO1C1, SLCO4C1, SLITRK4, SMAD9, SMIM13, SNRNP48, SORBS1, SPICE1, SPON2, SQLE, SSTR4, ST3GAL6, STARD4, STEAP2, STX11,
SV2B, SYNGR4, TAL1, TBC1D30, TBC1D5, TMEM107, TMEM161A, TMEM196, TMEM200A, TMEM200B, TMEM215, TMEM229A, TMEM245, TMEM47, TMEM50B, TMEM80, TMOD2, TMTC4, TNFRSF11B, TOM1, TOP2A, TOR1AIP2, TPPP, TRAPPC8, TRPC3,
TRPM2, TSPAN2, TTLL7, TXLNG, UBA6, UGCG, UHRF1, UHRF2, UNC80, USP31, USP33, UST, UXS1, VEZT, VIT, VPS13C, WIPF3, XBP1, XPOT, ZBTB10, ZFPM2, ZFR2, ZFYVE21, ZW10
